Organism: Homo sapiens
Source: Enrichr library Rummagene transcription factors
Set type: gene sets mined from supplementary tables of open-access papers
Resource: https://rummagene.com/

Genes (110):
- ABHD10 (abhydrolase domain containing 10, depalmitoylase)
- ACOT7 (acyl-CoA thioesterase 7)
- ACP6 (acid phosphatase 6, lysophosphatidic)
- ADGRL2 (adhesion G protein-coupled receptor L2)
- AGO1 (argonaute RISC component 1)
- AKR1B1 (aldo-keto reductase family 1 member B)
- ANKRD17 (ankyrin repeat domain 17)
- ARFIP1 (ARF interacting protein 1)
- ASH1L (ASH1 like histone lysine methyltransferase)
- ATPAF1 (ATP synthase mitochondrial F1 complex assembly factor 1)
- BRD9 (bromodomain containing 9)
- CCDC66 (coiled-coil domain containing 66)
- CEP135 (centrosomal protein 135)
- CLCN3 (Cl-/H+ antiporter 3)
- CNIH3 (cornichon family AMPA receptor auxiliary protein 3)
- COL25A1 (collagen type XXV alpha 1 chain)
- CTBP1 (C-terminal binding protein 1)
- CUX1 (cut like homeobox 1)
- CWC27 (CWC27 spliceosome associated cyclophilin)
- DBF4 (DBF4-CDC7 kinase regulatory subunit)
- DCUN1D1 (defective in cullin neddylation 1 domain containing 1)
- DESI2 (desumoylating isopeptidase 2)
- DNAJC13 (DnaJ heat shock protein family (Hsp40) member C13)
- EDEM1 (ER degradation enhancing alpha-mannosidase like protein 1)
- EIF1B (eukaryotic translation initiation factor 1B)
- EOMES (eomesodermin)
- ERI3 (ERI1 exoribonuclease family member 3)
- FBLIM1 (filamin binding LIM protein 1)
- FOXJ3 (forkhead box J3)
- FSCN1 (fascin actin-bundling protein 1)
- GALE (UDP-galactose-4-epimerase)
- GNAI2 (G protein subunit alpha i2)
- GPX1 (glutathione peroxidase 1)
- IP6K2 (inositol hexakisphosphate kinase 2)
- IPO9 (importin 9)
- ITGB5 (integrin subunit beta 5)
- ITSN1 (intersectin 1)
- JADE1 (jade family PHD finger 1)
- LRRC8B (leucine rich repeat containing 8 VRAC subunit B)
- LSM5 (LSM5 homolog, U6 small nuclear RNA and mRNA degradation associated)
- LSM8 (LSM8 homolog, U6 small nuclear RNA associated)
- MARCKSL1 (MARCKS like 1)
- METTL25B (methyltransferase like 25B)
- MIB2 (MIB E3 ubiquitin protein ligase 2)
- MIER1 (MIER1 transcriptional regulator)
- MKRN1 (makorin ring finger protein 1)
- MKRN4P (makorin ring finger protein 4, pseudogene)
- MOV10 (Mov10 RNA helicase)
- MRPS18C (mitochondrial ribosomal protein S18C)
- MRPS30 (mitochondrial ribosomal protein S30)
- MTF2 (metal response element binding transcription factor 2)
- MTOR (mechanistic target of rapamycin kinase)
- MYO10 (myosin X)
- NIPBL (NIPBL cohesin loading factor)
- NSUN3 (NOP2/Sun RNA methyltransferase 3)
- NUDC (nuclear distribution C, dynein complex regulator)
- OCLN (occludin)
- PCNX2 (pecanex 2)
- PCOLCE (procollagen C-endopeptidase enhancer)
- PDCD6IP (programmed cell death 6 interacting protein)
- PDE9A (phosphodiesterase 9A)
- PHACTR4 (phosphatase and actin regulator 4)
- PHF14 (PHD finger protein 14)
- PIK3C2B (phosphatidylinositol-4-phosphate 3-kinase catalytic subunit type 2 beta)
- PINK1 (PTEN induced kinase 1)
- PRKAG2 (protein kinase AMP-activated non-catalytic subunit gamma 2)
- PRRT3 (proline rich transmembrane protein 3)
- PSEN2 (presenilin 2)
- PSMA5 (proteasome 20S subunit alpha 5)
- PSMC2 (proteasome 26S subunit, ATPase 2)
- PTPN23 (protein tyrosine phosphatase non-receptor type 23)
- RAB28 (RAB28, member RAS oncogene family)
- RAB3GAP2 (RAB3 GTPase activating non-catalytic protein subunit 2)
- RBM28 (RNA binding motif protein 28)
- RERE (arginine-glutamic acid dipeptide repeats)
- RNF168 (ring finger protein 168)
- RNF19B (ring finger protein 19B)
- RPL29 (ribosomal protein L29)
- RRAGC (Ras related GTP binding C)
- SLC25A36 (solute carrier family 25 member 36)
- SLC30A1 (solute carrier family 30 member 1)
- SLC30A7 (solute carrier family 30 member 7)
- SLC75A1 (solute carrier family 75 member 1)
- SMARCAD1 (SNF2 related chromatin remodeling ATPase with DExD box 1)
- SMC4 (structural maintenance of chromosomes 4)
- SMG7 (SMG7 nonsense mediated mRNA decay factor)
- SNRNP40 (small nuclear ribonucleoprotein U5 subunit 40)
- STMN1 (stathmin 1)
- TADA1 (transcriptional adaptor 1)
- TARS2 (threonyl-tRNA synthetase 2, mitochondrial)
- TBC1D1 (TBC1 domain family member 1)
- TBL2 (transducin beta like 2)
- TDRKH (tudor and KH domain containing)
- TM2D1 (TM2 domain containing 1)
- TMA16 (translation machinery associated 16 homolog)
- TMEM33 (transmembrane protein 33)
- TMF1 (TATA element modulatory factor 1)
- TNFSF4 (TNF superfamily member 4)
- TOMM7 (translocase of outer mitochondrial membrane 7)
- TRA2B (transformer 2 beta homolog)
- TSC22D2 (TSC22 domain family member 2)
- TSTD1 (thiosulfate sulfurtransferase like domain containing 1)
- UBE2Q1 (ubiquitin conjugating enzyme E2 Q1)
- VANGL1 (VANGL planar cell polarity protein 1)
- ZFYVE9 (zinc finger FYVE-type containing 9)
- ZKSCAN1 (zinc finger with KRAB and SCAN domains 1)
- ZMAT3 (zinc finger matrin-type 3)
- ZMIZ2 (zinc finger MIZ-type containing 2)
- ZNF282 (zinc finger protein 282)
- ZNF35 (zinc finger protein 35)

Gene list: PMC8390679-41467 2021 25186 MOESM5 ESM.xlsx-KDM5B-Unnamed 3 KDM5B
Study: PMC8390679
